# small Rathke's pouch

Organism: Mus musculus
Source: Mouse Genome Informatics, Mammalian Phenotype annotations of single-gene genotypes

reduced size of the pouch of ectoderm which grows out from the upper surface of the embryonic stomodeum and gives rise to the anterior and intermediate lobes of the pituitary gland

Genes whose perturbation gives this phenotype (4):
- Rpgrip1l (Rpgrip1-like): Rpgrip1l<tm1Urt>/Rpgrip1l<tm1Urt> PMID:17558409
- Pitx2 (paired-like homeodomain transcription factor 2): Pitx2<tm1Sac>/Pitx2<tm2Sac> PMID:11807026
- Isl1 (ISL1 transcription factor, LIM/homeodomain): Isl1<tm1Tmj>/Isl1<tm1Tmj> PMID:9806931
- Lhx4 (LIM homeobox protein 4): Lhx4<tm1Ssp>/Lhx4<tm1Ssp> PMID:12183375

Further genes annotated to more specific terms (2):
- Chd7 (chromodomain helicase DNA binding protein 7)
- Wdr11 (WD repeat domain 11)

Identifier: MP:0013349
Synonyms: decreased Rathke's pouch size; reduced Rathke's pouch size
Parent terms: is a abnormal pituitary diverticulum morphology
Child terms with annotated genes: Rathke's pouch hypoplasia (2)
